autosomal recessive spinocerebellar ataxia 30
Xenopus tropicalis, Alliance of Genome Resources disease annotations

An autosomal recessive cerebellar ataxia characterized by childhood-onset global developmental delay with variably impaired intellectual development, motor dysfunction, and cerebellar ataxia that has material basis in homozygous mutation in the PITRM1 gene on chromosome 10p15.

Identifier: DOID:0070411
Synonyms: PITRM1-RELATED CONDITION; SCAR30
Parent terms: is a autosomal recessive cerebellar ataxia
Evidence codes: IEA electronic annotation

Associated genes (1):
- pitrm1 (pitrilysin metallopeptidase 1): implicated via orthology, IEA based on PITRM1 (Hsa)
